# histone H4K5 deacetylase activity, hydrolytic mechanism

Organism: Drosophila melanogaster
Source: Gene Ontology annotations
Aspect: molecular function
Evidence codes: IDA direct assay

Catalysis of the reaction: histone H4 N6-acetyl-L-lysine (position 5) + H2O = histone H4 L-lysine (position 5) + acetate. This reaction represents the removal of an acetyl group from lysine at position 5 of the histone H4 protein.

Genes annotated directly (3):
- HDAC3 (Histone deacetylase 3): enables, IDA PMID:11281647
- HDAC6 (Histone deacetylase 6): enables, IDA PMID:11281647
- HDAC1 (Histone deacetylase 1): enables, IDA PMID:11281647

Identifier: GO:0180032
Parent terms: is a histone H4K deacetylase activity; is a histone deacetylase activity, hydrolytic mechanism
